Panel: Diffuse Gastric Cancer
Species: Homo sapiens
Database: PanelApp Australia gene panels (green: diagnostic grade; amber: borderline; red: low evidence)
Description: This panel contains genes associated with diffuse gastric cancer. Only ‘Green’ genes should be tested and analysed for clinical testing, as they have sufficient peer-reviewed published evidence of association with diffuse gastric cancer and are clinically actionable for diagnostic and/or predictive genetic testing. Ensure testing includes copy number variant (CNV) analysis, as CNVs contribute to a clinically significant proportion of pathogenic variants associated with familial risk of cancer. This panel has been compared against the Genomics England PanelApp and aligned with any assessments by ClinGen. This panel has been developed under the guidance of experts in cancer genetics (Dr Helen Mar Fan and Dr Nicola Poplawski).
Parent terms: is a Cancer Predisposition

Genes on the panel (2):
- CDH1 (cadherin 1): green, (monoallelic; Diffuse gastric cancer, MONDO:0957519; CDH1-related diffuse gastric and lobular breast cancer syndrome, MONDO:0100488)
- CTNNA1 (catenin alpha 1): green, (monoallelic; Diffuse gastric cancer, MONDO:0957519; CTNNA1-related diffuse gastric and lobular breast cancer syndrome, MONDO:0100256)
